Organism: Homo sapiens
Source: miEAA, NPInter precursor

microRNAs (1):
- hsa-mir-194-2

microRNA set: AC002401.1
